X-linked lissencephaly 2
Rattus norvegicus, Rat Genome Database disease ontology annotations

A lissencephaly characterized by structural brain anomalies, early-onset intractable seizures, severe psychomotor retardation, and ambiguous genitalia that has material basis in mutation in ARX on chromosome Xp21.3.

Identifier: DOID:0112238
Synonyms: hydranencephaly and abnormal genitalia; hydranencephaly with abnormal genitalia; LISX2; XLAG; XLAG (X-linked lissencephaly with abnormal genitalia) syndrome; X-linked lissencephaly-corpus callosum agenesis-genital anomalies syndrome
Parent terms: is a lissencephaly; is a X-linked monogenic disease; is a Urogenital Abnormalities
Evidence codes: ISO sequence orthology

Genes annotated directly (1):
- Arx (aristaless related homeobox): ISO from CTD; ISO from OMIM; ISO from ClinVar PMID:12379852; 1 more
